Structure: muscle cell of abdominal 1 ventral oblique muscle 4
Species: Drosophila melanogaster
Database: Alliance of Genome Resources curated wild-type expression
Description: Any muscle cell (FBbt:00005074) that is part of some abdominal 1 ventral oblique muscle 4 (FBbt:00058489).
Identifier: FBbt:00000668
Synonyms: A1 VO4 cell
Parent terms: is a muscle cell of ventral oblique muscle 4; part of abdominal 1 ventral oblique muscle 4

Genes expressed here (2):
- nau (nautilus): (embryonic stage 17, in situ reporter) PMID:1902570; (embryonic stage 17, immunohistochemistry) PMID:1902570; 6 more
- Tl (Toll): (embryonic stage, in situ reporter) PMID:1505024
